Disease: congenital disorder of glycosylation Im
Species: Saccharomyces cerevisiae S288C
Database: Alliance of Genome Resources disease annotations
Description: A congenital disorder of glycosylation I that is characterized by muscular hypotonia and ichthyosis and has material basis in homozygous mutation in the DOLK gene, which encodes the enzyme responsible for the final step of the de novo biosynthesis of dolichol phosphate, on chromosome 9q34.
Identifier: DOID:0080565
Synonyms: CDG1m; CDG Im; CDGIm; congenital disorder of glycosylation 1m; Congenital Disorder of Glycosylation Type 1M; congenital disorder of glycosylation, type Im
Parent terms: is a congenital disorder of glycosylation type I; is a autosomal recessive disease
Evidence codes: IEA electronic annotation

Associated genes (1):
- SEC59 (dolichol kinase): implicated via orthology, IEA based on DOLK (Hsa)
